Organism: Homo sapiens
Source: Enrichr library Rare Diseases AutoRIF ARCHS4 Predictions
Set type: genes associated with a disease
Resource: https://amp.pharm.mssm.edu/geneshot/

Genes (200):
ABCD1, ABR, ACSL1, ADORA2A, AMPD3, AP5B1, APOBR, AQP9, ARAP1, ARHGAP31, ARHGEF10L, ARHGEF11, ARHGEF2, ARL8A, ARRB2, ATXN7L3, B4GALT5, BCL3, C1QA, C1QC, C3AR1, C5AR1, CAPZB, CCR1, CCR5,
CCRL2, CD163, CD274, CD4, CD68, CEBPB, CHMP4B, CHST15, CLIP2, CMKLR1, CSF1R, CTSB, CTSL, CTSS, CTSZ, CXCL3, CYBB, DENND5A, DHX58, DOCK4, DRAM1, EFHD2, EHBP1L1, EHD1, ELL,
EMILIN2, ENG, EPB41L3, FAM20C, FCER1G, FCGRT, FOLR2, FOSL2, GAA, GNAI2, GPR84, GRAMD1A, GRINA, GRN, HCK, HELZ2, HK3, ICAM1, IER3, IFI30, IFNGR2, IGF2R, IL10RA, IL13RA1, IL1B,
IL1RN, IL27, ISY1-RAB43, ITGAX, LACTB, LAMP1, LGMN, LHFPL2, LILRB1, LILRB2, LILRB3, LILRB4, LILRB5, LITAF, LRP1, LRP10, MAN2B1, MAP2K3, MAP7D1, MAPKAPK2, METRNL, MGAT1, MGRN1, MMP14, MMP19,
MMP9, MOB3C, MSC, MYO9B, NACC2, NADK, NCF2, NFE2L1, NFKB2, NINJ1, NPL, NUCB1, OGFR, OGFRL1, OLFML2B, OSCAR, PDCD1LG2, PFKFB3, PHC2, PICALM, PIK3R5, PILRA, PIP5K1C, PLAUR, PLEKHM2,
PLEKHO1, PLEKHO2, PNPLA6, PPARD, PPP1R12C, PPP1R18, PPP1R9B, PRKACA, PSAP, PXDC1, RAB35, RAB5C, RAB7B, RAPGEF1, RASSF4, RELB, RGL1, RHOQ, RNF19B, RXRA, SBNO2, SDF4, SECTM1, SH3BP5L, SIGLEC1,
SIGLEC9, SIRPA, SLAMF7, SLC15A3, SLC16A3, SLC2A6, SLC43A2, SLC66A2, SOCS3, SOD2, SPHK1, SPI1, SPSB1, SQOR, STAB1, STK40, STX11, TBC1D2B, TCIRG1, TFE3, TGFB1, THEMIS2, TICAM1, TIMP2, TLN1,
TLR2, TLR8, TMEM127, TNF, TNFAIP2, TNFRSF1A, TNFRSF1B, TNIP1, TOM1, TRAF1, TRIM25, TRIP10, TTYH3, TYMP, TYROBP, UNC93B1, USF2, USP12, VASP, VSIG4, WDR81, ZC3H12A, ZNF710, ZNF865, ZYX

Gene list: Enolase deficiency type 4
